spinal trigeminal nucleus, right
Homo sapiens, Harmonizome dataset Allen Brain Atlas Adult Human Brain Tissue Gene Expression Profiles

Set type: tissue
Association: gene-tissue associations by differential expression of gene across tissues
Measurement: gene expression by microarray

High expression (1053):
IFIT1, PAX2, PAX8, CHRDL2, MAFA, C19orf25, MX2, HOXB3, OAS2, IFI44, NPRL3, COL14A1, IFI44L, ISG15, IFI6, OAS3, STAT1, NPPC, LINC01233, CSF1, CDH3, OASL, SKAP1, HOXB6, IFIT3,
NTN3, BMP2, BST2, LMX1B, AKR1B10, ZBTB47, USP41P, XAF1, TGFBI, FGF7P3, HOXA3, CCDC166, PARP12, DUX4L3, NFATC4, GLRA1, FBXL9P, APOBEC3D, RSAD2, IRF9, PRR22, LGALS9B, PRR23A, IFITM3, EBF3,
SALL3, TFPI, CEACAM19, POM121L4P, CEACAM1, R3HDML, LINC02907, ACSM2A, MYF6, RGS13, MIOX, BATF2, CCT8L2, NLRP11, NME3, IRF7, EXOC3L1, SNAI1, LOC648987, TACC3, TMPRSS6, PMEL, TLX1, SCTR, PARP14,
EPSTI1, COL6A6, DEFB135, MYOZ3, PARD6G-AS1, LINC01061, ITGAD, CLPSL1, NFKB2, IL15RA, SPN, CRLF2, UNC93B1, SLC4A9, PTGFRN, IFITM1, LOC100129852, OR52B6, GPR37L1, HOXB2, PHF12, HAR1A, HOXB9, OBP2B, HOXA2,
ELANE, LHX3, CYP4F8, TZMP1, CDK5R2, CTHRC1, DBX1, PRR23B, PROSER2, KIRREL1, ENPP7, CNTROB, HOXA5, SCN4A, TRPV1, SNPH, LOC284912, B2M, PRR25, LRRC10, HOXB4, UNC93B5, OR3A1, HOXB-AS3, CDH1,
OSR2, GGTLC2, B3GAT1-DT, USP18, CDC20, HHLA2, GHRHR, KCNJ4, SIGLEC17P, HOXD3, CDK15, LOC284412, HLA-J, INKA1, CIMAP1B, SPATA32, POLR1A, ESPL1, RNASE13, OR1K1, ADA2, CYP4B1, DDX60L, LTB4R2, ADAM7,
CAPN8, HLA-G, MRPL11, IL17REL, SLC17A4, UCP3, CACNG4, ARHGAP27, TYMP, IL2RB, OR1S1, SLC30A2, WASH7P, MIER2, BCDIN3D, OR2B11, FRMPD3, SPEF1, WDR81, FGF6, DEFB132, IGHG2, CCL17, C1orf210, PPBPP1,
ZSWIM8, NAPSA, RAB42, MESP2, OR2A1, RFPL4A, KCNE1, MYRF, DTX3L, MEFV, MX1, TTLL8, LOC100240735, IGF2-AS, IFIH1, SCARB1, CCDC70, RAVER1, PLA2G12B, HBBP1, SAMD9, APCDD1L, HELZ2, MYCL, HOXD8,
DDX60, TRIM5, GBP5, UGT3A1, ZSCAN30, ACOT11, INSYN2B, CYP2D7, SP110, IFI27, LOC441528, HOXA7, SHROOM1, SMCO3, LGALS3BP, MCCD1, LINC01278, CILP2, TAS2R60, FAM138F, LOC729173, IL9R, RTP4, NOC4L, LOC113230,
CFAP97D1, CD6, DDX11L2, RNPS1P1, SAMD9L, PRRT4, BTN3A2, JOSD2, DENND4B, SOFU1, NPC1L1, BAX, PNKP, RBM28, LCN12, KRT71, KRTAP19-4, AADACL3, FAM186B, BHLHE23, PAXIP1-AS2, LORICRIN, FAM215A, CIMAP1A, SLFN12,
HOXA4, SPATA18, OR8B3, VPREB3, GPR12, RIGI, BEST2, PLSCR1, BCAM, LRRC41, MRGPRE, SLC22A12, TAS2R1, LINC01002, PPY, ZNF324B, LOC400099, NPY6RP, COL18A1, DGKQ, CXCL6, ZNF688, LGALS2, FAM120C, ZNF428,
BIN3-IT1, SCARA3, ZBTB42, PRRX2, HS3ST5, ZNF853, RTL4, FOXQ1, POU4F1, OR52W1, MIR205HG, PRMT2IP, FBN3, GPR25, TSHZ2, C1QTNF4, EIF3B, LIPN, PLCXD2, ANKRD65, MUC2, ADAM6, DNHD1, SLC14A2, DLL1,
IL20RB, HLA-C, C1QTNF12, PML, TOP1MT, SPATA31E1, OLMALINC, TMEM201, LOC100128843, ARSF, HLA-F, RUNX3, KLF16, ASTL, FLJ45482, TBC1D10B, MYBL2, LOC100507530, TEX101, OR13C8, ATP1B2, ERVV-1, CYP26C1, ACER1, MRGPRX4,
RHBDD3, SOX18, CALCRL, KCNIP1, LOC401480, ZNF707, UPK2, CNR2, ABCG8, MAB21L3, CACTIN, VWA1, IL31, TAAR2, MEX3D, ANKRD22, NKX2-8, ZNF787, MGC34800, ST3GAL6, CYP2W1, TFF1, FBRS, C16orf78, NCCRP1,
OTOP2, HSPC081, LCE4A, CHMP4C, TAOK2, SLC22A25, TMEM252, FAM174C, ZNF703, MIP, EMC6, SEC14L4, SIGLEC14, LOC646513, LCE2A, PLA2G2D, GP1BA, TNXB, SCD5, FITM1, PARP9, KLHDC7A, FREY1, PCP4L1, RAB1B,
DEFB128, UNC13D, SSTR4, LINC01144, GCM1, KLF2, MON1B, LINC01565, IFITM4P, IL4I1, LY6S-AS1, FCN1, STAP2, OR11H12, AZU1, RNF126, SPATA25, KIF11, FAT4, TAAR5, TTTY13, UMOD, FLJ13224, SNAI3, HSPB9,
PDE11A, CHRNB2, NOTUM, RFNG, ACKR2, PRDM10-DT, GPC2, NATD1, RORC, SSX5, KCNJ16, LOC100132249, HAGLR, TATDN2, SMTNL1, PGAP2, USP17L25, PLEKHN1, TSACC, PKP1, KCNH6, LGI4, DLX4, CBARP, KLK15,
HHIP-AS1, NICOL1, CACNG1, SOX8, MUSK, ACKR4, NPAP1, MUC6, OR10A5, ZNHIT2, PSMB9, EDA, NHERF2, ISX, FLJ42393, TRIM21, RTP2, RPL23AP53, HSDL2-AS1, IRF8, GLIS2, XXYLT1, SUPT20H, SLC2A4RG, NPPB,
PLEKHF1, EPHB2, CDK2, DUXA, KRTAP3-2, USHBP1, CPA3, NTF4, HMHB1, MUL1, ZNF485, NEUROG1, GPR3, MECP2, LOC389199, HERC5, IDO1, PNPLA1, USP29, NBR2, GJB3, MYPOP, MYBPC3, STARD7-AS1, LOC439951,
PNP, NIBAN2, GPR32, GCFC2, TAS1R1, CHST13, GPR146, DHX34, LOC100129434, HAS1, CYSLTR1, SLC22A4, TBX5, LINC01001, FOXE3, SCNN1B, FAM161B, ZC3H3, NLRP9, CCDC61, TAS2R50, LOC441228, IFNA1, DOCK8, CATIP,
FAAH, GPR62, CD19, P2RX3, SPINDOC, RIPPLY1, FOXN4, NOL6, RIMBP3, RASSF10, LOC100132062, MLLT1, ZNF362, IFITM2, IFIT2, SCGB2A2, GPR150, TMEM37, ZNF592, SP7, ACCSL, SYT6, DKFZP434A062, GALR3, POFUT4,
FCER2, CHST12, MUC1, NR0B2, C2CD4B, REXO1, FAM74A1, HCG4B, ST14, GREM1, ANO9, TSPY1, PRELID2, LMOD2, MNX1-AS1, LOC727799, CPTP, RASGRP4, KISS1R, TNFRSF10C, C19orf44, SIRPD, MPZ, EBF4, TRIM64EP,
LILRA6, IGFALS, CYP4A11, FN3K, KRTAP5-4, TNFRSF13C, OAS1, ARHGEF37, ANO7, ITIH1, EIF2AK2, LOC100131582, IFI35, APOL3, LGALS9C, SYCE1L, ZFPM1, ANGPT4, LGALS7, CLEC12A, EOLA1-DT, SLC48A1, ADAM29, NTPCR, GPD1,
HTR3C, RAC3, NUDT5, GPC3, LILRP2, LINC00626, COL6A5, LEMD2, FGD2, INHBC, TRIM8, MFN1, TSPAN10, IFNL3, ATAD3C, SIGLEC15, CCDC97, C3AR1, GGT8P, KRT17P5, CARD10, DUS3L, ZNF185, PLA2G4F, FOXS1,
MAB21L2, CASKIN1, GPSM3, WFDC8, LENEP, MARCKSL1, DND1, FGF10, TEAD3, GUSBP1, ARRDC1-AS1, KCNJ10, DBF4B, IGF2, HDAC7, OR6W1P, CES1, MYO15B, DCAF12L2, TACR2, PCDHGA7, DEFB104A, SHISA6, LILRA3, ANKRD53,
TMEM88, EIF5AL1, PAX9, ZFP41, MAGEA6, HSBP1L1, LSMEM2, SPACDR, DNAJB13, LOC340085, PTAFR, GPAT2, CIMIP5, FCHO1, PPDPF, RNASE4, GLI4, TMEM174, DNAAF8, ISG20, SF3B4, SLC15A3, ADAM15, CDC50B, KRTAP10-7,
KRTAP13-4, PSG11, RANBP17, ADM2, CDK3, ZNF746, RPL13AP17, LAMP5, FAM178B, TCHH, FAM47C, OR4F3, PLSCR3, IL12RB1, KBTBD13, ZNF687, RFX1, CFB, LMTK1, LPO, TGIF2, KCNG2, KRTAP5-1, SLC52A3, RBPJL,
OR10V1, ZNF646, SLC27A1, GSN, PSKH2, EBF1, GNG5, CYP3A4, PRELID3A, LOC440292, OR10Q1, ZNF174, KLK12, NEUROG3, TLL2, FAM90A27P, OR2H2, PFN1P2, SELENON, OR2B2, GIPR, OR2M7, MIB2, TNFSF10, PTPN23,
EIF4EBP1, DPEP3, MIR646HG, PGF, CDC42EP2, TXLNGY, OLIG2, DAB2, GGT3P, FOXB1, KLKB1, GDF2, RXFP3, UBALD2, CXCL11, LSR, NIPAL1, CIB3, CYBA, TMEM140, MUC12, MYBPH, POM121C, SH2D2A, MROH6,
FBLIM1, PIF1, LAMA1, MCHR2-AS1, LINC00926, HASPIN, PRF1, FAM225A, SPINK7, ART5, TMEM175, UFSP1, LINC00315, HLA-B, GLIPR2, ZNF213, TSHB, PODN, TMEM151A, ATXN1L, OR5F1, TLX1NB, PRICKLE3, PCDHB19P, GPR139,
PLEKHH1, EXOC3L2, SLC16A11, ANKRD33, MGC24103, TYSND1, FAM110D, TGIF2LY, TMEM207, PRSS53, MAGEB16, BSND, F10, ADAT3, TMEM171, IGKV1D-8, SHE, RIPOR3, SLC34A3, GSX1, TP53, LHFPL5, TEX13B, GET4, LBX2,
VCF1, BRF1, CLCA4, SLC6A5, FLJ38379, HOXD1, LCE1D, KRTAP19-5, ADRB3, ZSWIM4, PRB3, UNC5C, FRMD4B, TFEB, ZFP36, ARHGEF5, CIMAP1D, LINC00205, SHOX, ZNF570, CNDP2, EFS, INTS15, TEDC2, NYAP2,
ATP2A1, MAP3K11, H1-7, OXER1, SOX17, KRTAP20-1, TMEM277P, WAS, MYL2, GPR156, BCL2L10, ACAD10, HOXD11, RPL34-DT, SP140, SPMIP5, LRRC4B, TBX1, ZBTB40, NACC2, FSCB, VNN2, INTS1, TPSG1, ROPN1,
PSORS1C2, RBMS3, KRT81, NCAPG, MSI1, JCHAIN, GSTA5, AMOTL2, PRSS58, PAX5, FPGT, LTA, ADAMTS7P3, KLK2, KYNU, SPNS3, LINC01126, LILRB2, TMEM185B, ERAS, NCR1, FRMD1, SLC19A3, TRIM22, LOC284009,
PRY2, MMRN2, OR4X2, GZMM, TRIM25, TMEM150B, MAG, CYP3A43, LOC100289350, SAR1B, FYN, ESR1, CLDN6, ANKRD18A, B3GAT2, DEFB124, FBXL21P, OR13H1, BCL9, CD1B, LRTOMT, HPGD, HLA-E, ZMYND15, OR10H5,
OLIG1, DNAJB7, IPO13, NXF2, BTN2A3P, ALOX15B, AJAP1, TBC1D27P, ZFP36L1, HEPACAM, ARAP1, LIME1, C1orf226, ADH1C, ADAMTSL5, AMH, HRC, EVA1B, LINC03042, LINC02381, TYMS, SBK2, FAM201A, RELB, FAM13C,
TAT, BST1, SLC39A8, LHFPL7, RCAN1, GAS8-AS1, SPOUT1, ZNF580, SPMIP9, DUSP15, F7, LINC00339, TERT, CT55, PSME2, ZNF579, HSPB6, MAF, PFN1, H2BC3, CDPF1, MEF2D, NAALADL2, ABHD16B, KHSRP,
OR8S1, COX6B2, ZDHHC1, TRAF4, PATL2, NEDD4, CDKN2A-AS1, ABCC1, LINC01191, C2CD4A, CDHR5, DLL4, TCL1B, TBXA2R, WDTC1, RHOG, LOC100128288, B3GNT7, ALPP, ACRBP, CD8B, C6orf47, PTPN22, FCGRT, OR6C74,
CLDN18, EVI2A, NAGLU, RIPK2, SIGLEC7, UBE2DNL, TAP1, FA2H, NHLH1, IGHG4, ADAMTSL4-AS1, SP100, TM6SF2, EVPLL, GAFA1, AJM1, PPP1R16B, UTP23, LMAN1L, FABP4, KRT85, PRKCSH, GFRAL, MMP11, DHRS9,
UCN2, LGALS9, ACTRT2, TTC24, PLA1A, CDC42EP1, CILP, OR4P4, C1QTNF1, CBLC, SLC35G3, NCF1, SPDL1, CYP11B1, GIGYF1, CCL2, MMP19, FGF8, TBATA, FAM3B, CGB2, INSL4, PRR5, ST8SIA2, LOC100270746,
SOS1, DPT, SLC25A47, HCP5, GH2, SIPA1L2, TJP3, SCIMP, RHOB, OR52N2, HLA-K, TRHR, TMPRSS11E, PNOC, DCST2, KRTAP23-1, SHROOM4, SSC4D, ATP1A2, ACBD4, MYRF-AS1, TLX3, CLDN19, NPVF, FMOD,
TAAR8, OR6M1, CDR1, NLRP6, MAMSTR, CSMD2, FUT6, TFR2, CLDN7, GDF11, CREB3L2, RAC2, SLC38A12, BCL6B, ARMC5, CHP2, TNNI1, ABCG2, LTBP4, TAL2, ADAM33, PERM1, RETNLB, RNASE2CP, CHKA,
SPOCK2, ZC3HAV1, VARS1

Low expression (540):
PSMA5, RAB3GAP1, SRSF9, VPS26A, ACTR8, ZNF616, HMGB3P27, SEC63, RAMAC, PRMT5, CEP43, FAM219B, AFG3L2, PPP1CB, MTCH2, MB21D2, ADNP, SNRPB2, FBXO48, SLC17A5, ZC3H15, CKAP5, LOC284441, USP39, EIF4A1P4,
SRRM2, TMEM107, UTP18, ZBTB41, PDHX, MTHFD1, LAMTOR3, ARMCX1, MED7, ERICH2, DGCR6L, TRPC6, MFF, HILPDA, TYW2, UBXN6, PIKFYVE, DDX42, LOC387820, FBXO3, FSD1L, WDR26, TOX4, SAR1A, EIF1AD,
TGOLN2, DCUN1D5, CSNK1A1P1, YKT6, ZDHHC17, RANBP9, DGCR6, GTF2E1, UBE2A, FEM1B, TMX3, ATP5MG, DENR, PDSS2, NOP10, MKKS, HNRNPLL, SEC61G, ATR, ZNF17, CCDC28A, ZNF774, ZHX1, TSN, TMEM70,
LCMT2, USP7, PPAT, LONP2, HPS6, GTF2H3, PICK1, ODC1, TIMM8B, CHCHD3, EXOC4, RMND1, VPS33A, PPA2, ACTG1, RAC1, MAPKAPK5-AS1, POLR2J4, PIH1D1, EIF2AK4, SLX9, PRPF4, CDO1, CCT3, PSMB3,
COPRS, LOC344382, HRAS, TCTN3, ETFA, SDK1, MRPL9, RNF111, UTP3, ETF1, SNRPA, PRELID1P1, STK38L, MSH2, TM2D2, MAPK1IP1L, WDR41, RAB1A, ACAD8, ACAT1, DYNC1LI1, MEPCE, PUS3, RNF6, USP6,
ATG10, CDK12, CEP126, ALG1, LOC554206, CHIC2, WARS2, LOC100289143, APEX1, ANAPC7, ZNF233, USP9X, ARG2, SLC25A38, NEDD8, KAT7, PSD3, TMOD3, ARL5A, UBE2M, RPF2, CSTF3, TMEM183A, DENND4A, ETFDH,
SURF1, SLX9P1, PSME3, PLEKHB2, UBE3A, TERF2, ENPP5, HAX1, VPS26B, PPME1, PRPF18, ATP5PO, EAF1, KLHL9, CMTM4, PPP1R12A, DNAJC17, ATP6V1F, KCMF1, WDR83, MICU1, OSGIN2, KANSL1-AS1, DCAF11, USO1,
EARS2, CCDC107, DCK, MBD4, TBP, CDIPT, MOB4, RNF7, PJVK, NIP7, LMO7, TDP2, PSMD2, CCT2, C22orf39, OTUD3, ANKRD27, RIDA, ERI3, MRPS10, AP3D1, CNTN5, MADD, CLTC, DHX9,
SLC25A27, MANF, TENT4B, ANXA7, POLR1D, WDR54, DCTD, PTPN4, FRA10AC1, PUDP, RAB11A, PIN4, MSRB3, WBP4, GNPAT, GABRA1, ZNF830, RNF19A, PRKDC, NCOA7, DNPH1, DHRS12, HMGB2, ZNF605, APEH,
PSMD4, CSNK2A3, C2orf81, PGBD1, LSM5, CYP2R1, AGFG2, AMZ2, COPS3, PGAM1, TMEM192, COA1, CHCHD1, TPI1P2, PIGH, SLC35B1, RFC2, STUB1, POLR2H, NDEL1, POLR3GL, SMC6, SLU7, ZSCAN22, NKAPD1,
UPF3B, EMD, SYNCRIP, DLD, CNEP1R1, ZSWIM1, MYEF2, MFN2, CRB1, YAF2, RAD23B, DPM1, NDRG4, DRG1, PTEN, RIC8A, VDAC1, CYCS, ARMCX3, PSMD14, USP4, MFAP1, SLIT3, ZNF622, GOLGA2,
ZER1, MMADHC, PPM1E, RCHY1, BMPR1A, VPS29, POLR3F, RTN4IP1, FBXO28, WDR77, TAF9, LTBP3, UBE2J2, TAMM41, LDHA, FOXK1, NDUFA8, HSDL1, UBE2Z, CAPNS1, FOXD4, PANK2, VTI1B, SMYD3, RPP14,
PCNX1, COG2, YRDC, NCOA2, GARS1, PSMC6, RPL23AP7, ODAM, KIAA1191, THAP12, UBE2D2, GLDC, GALNT11, PHB1, RNF115, DCAF7, TMEM9, GAK, YARS2, GORASP2, SPATS2, TK2, ABHD2, SUMO3, NDUFS3,
RELCH, PSMD7, RAPGEF1, TIMM10, PLRG1, NDUFS6, DBT, NCKAP1, BLTP2, GMFB, TSR3, PSMD3, MIER1, PMM1, RNF14, MSANTD4, ANP32A, MRPL30, TM7SF3, GLS, TUFM, TRAPPC2B, SNRPD2P1, COASY, GOLGB1,
SEC22B, KATNAL1, CCM2, ISCA2, GBA1LP, UTP14C, HIKESHI, RAD1, FAM174A, FARSA, TMEM203, YTHDF2, CPSF3, MICA, CEP89, RNF41, DOK2, VPS37A, FBXO2, GNPDA2, CBS, DDAH1, KANSL3, EXOSC5, COPS8,
UBE2K, HNRNPD, PSMA1, EPG5, SLC33A2, APMAP, NME1, CUL4B, COX4I1, POLB, DNAJC2, RB1, ADAMTSL3, NPM1P39, LOC644563, GGNBP2, PPP1R12C, CROT, ANKRD17, UBC, FPGS, RETREG2, ZNF770, KBTBD8, GMPPA,
NDUFA9, NDUFS8, KIF3A, CUL2, CYC1, PTHLH, ST7, CHML, ATP8A2, UBE2B, MTMR9, CDKN3, POLD2, SND1, PEX11B, GOLT1B, OAZ2, ANAPC1P1, THADA, LSM4, ARV1, SLK, CIAO2B, MTO1, PMPCA,
MAGEF1, ZGPAT, MAPK12, DCTN3, PRPS1, SARNP, ZMYND19, PBX1, SEH1L, SLC25A26, EDARADD, TCP1, GNG3, BORCS6, HERC1, MRTO4, HDDC2, RNASEK, C16orf89, GOSR1, CWC27, NEU1, RETREG3, BFAR, MYL3,
CRCP, LOC653513, UBR3, PARP11, LNPK, RNASEH2B, FAM110B, MINAR2, RAB3D, TBPL1, BLOC1S4, DDB1, HINT1, BMI1, GMPS, CSNK2A2, HUWE1, COX7A2, TPI1, KDM3A, SNCA, TTLL12, UBE2D1, PLCL2, TRAPPC8,
ATP5MC3, MORC3, PLPBP, COQ7, NUP58, GFUS, STOML2, C1orf50, CLHC1, CSNK2A1, NDUFC2, TIMCCP1, PDXDC1, COPS4, JMY, FBXW9, INTS3, SKIC2, TXN2, SMAP2, PHF20, FKBP3, POP4, PANK1, HAUS2,
PARK7, PHTF1, CHCHD2, LIN54, TFIP11, MSL3, ZFPM2, EIF4E, PPP1R13B, PPP1R21, ABCF3, RALBP1, LANCL2, CDC123, NICN1, ERGIC2, EIF3IP1, TMEM147, HADH, OTUB2, CCDC186, SELENOT, USP19, ZFP82, ZBTB10,
APRG1, MRPS22, ZNF205-AS1, BRMS1L, RABGGTB, OTUD4, NIPSNAP3B, ATF6, MAN1C1, DSN1, TSC2, RRAS2, NMNAT2, DYNC1H1, DDX25
